Organism: Caenorhabditis elegans
Source: WormEnrichr library GO Biological Process 2018
Set type: genes annotated to a Gene Ontology biological process

Genes (31):
tag-329, Y113G7B.15, tsp-21, ego-2, R07E3.1, bre-5, bre-4, chc-1, W05B10.4, sel-5, mdt-29, Y51A2D.1, osm-11, C32B5.7, cpl-1, apr-1, sel-7, osm-7, hop-1, Y51A2D.8, Y71H2AR.2, rps-3, R09F10.1, sel-12, dos-3,
Y71H2AM.25, mec-15, mig-14, K02E7.10, dos-1, C32B5.13

Gene set: positive regulation of signal transduction (GO:0009967)
